Gene list: HS3ST6
Species: Homo sapiens
Database: Harmonizome dataset Pathway Commons Protein-Protein Interactions
Description: heparan sulfate (glucosamine) 3-O-sulfotransferase 6.  (NCBI Entrez Gene Database, 64711)
Link: http://www.ncbi.nlm.nih.gov/gene/64711
Set type: interacting protein
Association: protein-protein associations from low-throughput or high-throughput protein-protein interaction data
Measurement: association by data aggregation

Genes (12):
- SDC3 (syndecan 3)
- GPC2 (glypican 2)
- GPC1 (glypican 1)
- SDC4 (syndecan 4)
- GPC6 (glypican 6)
- GPC4 (glypican 4)
- SDC1 (syndecan 1)
- GPC3 (glypican 3)
- HSPG2 (heparan sulfate proteoglycan 2)
- SDC2 (syndecan 2)
- GPC5 (glypican 5)
- AGRN (agrin)
